Organism: Homo sapiens
Source: Comparative Toxicogenomics Database

Marker or mechanism genes (7):
- IMPA2 (inositol monophosphatase 2): PMID 15557493
- SCN1A (sodium voltage-gated channel alpha subunit 1): PMID 21480876, 25344690, 25362483
- SCN2A (sodium voltage-gated channel alpha subunit 2): PMID 25344690
- ANO3 (anoctamin 3): PMID 25344690
- GABRG2 (gamma-aminobutyric acid type A receptor subunit gamma2): PMID 25362483
- STX1B (syntaxin 1B): PMID 25362483
- SCN1B (sodium voltage-gated channel beta subunit 1): PMID 25362483

Disease: Seizures, Febrile
Identifier: MESH:D003294
